gyrate atrophy
Homo sapiens, Harmonizome dataset DISEASES Text-mining Gene-Disease Association Evidence Scores

OMIM mapping by NeuroDevNet. [LS]. (Human Disease Ontology, DOID_1415)

Set type: disease
Association: gene-disease associations from automated text-mining of biomedical literature
Measurement: association by text-mining

Genes (31):
- OAT (ornithine aminotransferase)
- PYCR1 (pyrroline-5-carboxylate reductase 1)
- DXO (decapping exoribonuclease)
- PYCR3 (pyrroline-5-carboxylate reductase 3)
- PYCR2 (pyrroline-5-carboxylate reductase 2)
- RNASE1 (ribonuclease A family member 1, pancreatic)
- ROM1 (retinal outer segment membrane protein 1)
- NDP (norrin cystine knot growth factor NDP)
- GATM (glycine amidinotransferase)
- SLC22A6 (solute carrier family 22 member 6)
- GAMT (guanidinoacetate N-methyltransferase)
- ABCA4 (ATP binding cassette subfamily A member 4)
- ABAT (4-aminobutyrate aminotransferase)
- ALAS1 (5'-aminolevulinate synthase 1)
- AMPD1 (adenosine monophosphate deaminase 1)
- ALAS2 (5'-aminolevulinate synthase 2)
- PRODH (proline dehydrogenase 1)
- SLC3A1 (solute carrier family 3 member 1)
- PEPD (peptidase D)
- ADSL (adenylosuccinate lyase)
- RHO (rhodopsin)
- AGXT (alanine--glyoxylate aminotransferase)
- TERT (telomerase reverse transcriptase)
- ATIC (5-aminoimidazole-4-carboxamide ribonucleotide formyltransferase/IMP cyclohydrolase)
- RBP3 (retinol binding protein 3)
- PGK1 (phosphoglycerate kinase 1)
- TAP1 (transporter 1, ATP binding cassette subfamily B member)
- GLUL (glutamate-ammonia ligase)
- ARSA (arylsulfatase A)
- TIMP3 (TIMP metallopeptidase inhibitor 3)
- CYP2E1 (cytochrome P450 family 2 subfamily E member 1)
